# GMP synthase activity

Organism: Drosophila melanogaster
Source: Gene Ontology annotations
Aspect: molecular function
Evidence codes: IBA biological aspect of ancestor; IEA electronic annotation

Catalysis of the reaction: ATP + XMP + NH4+ = AMP + diphosphate + GMP + 2H+.

Genes annotated directly (1):
- bur (burgundy): enables, IEA; IBA

Identifier: GO:0003921
Parent terms: is a ligase activity, forming carbon-nitrogen bonds; part of GMP synthase (glutamine-hydrolyzing) activity
